# RPL27A

Organism: Homo sapiens
Source: Harmonizome dataset Hub Proteins Protein-Protein Interactions
Set type: hub protein
Association: protein-hub protein associations from aggregated protein-protein interaction data
Measurement: association by data aggregation

ribosomal protein L27a. Ribosomes, the organelles that catalyze protein synthesis, consist of a small 40S subunit and a large 60S subunit. Together these subunits are composed of 4 RNA species and approximately 80 structurally distinct proteins. This gene encodes a ribosomal protein that is a component of the 60S subunit. The protein belongs to the L15P family of ribosomal proteins. It is located in the cytoplasm. Variable expression of this gene in colorectal cancers compared to adjacent normal tissues has been observed, although no correlation between the level of expression and the severity of the disease has been found. As is typical for genes encoding ribosomal proteins, multiple processed pseudogenes derived from this gene are dispersed through the genome. [provided by RefSeq, Jul 2008] (NCBI Entrez Gene Database, 6157)

Genes (73):
- ADH1C (alcohol dehydrogenase 1C (class I), gamma polypeptide)
- AGO1 (argonaute RISC component 1)
- AGO2 (argonaute RISC catalytic component 2)
- AMN1 (antagonist of mitotic exit network 1 homolog)
- APEX2 (apurinic/apyrimidinic endodeoxyribonuclease 2)
- ARF4 (ARF GTPase 4)
- ARFIP2 (ARF interacting protein 2)
- ATG9A (autophagy related 9A)
- BMS1 (BMS1 ribosome biogenesis factor)
- BRF1 (BRF1 general transcription factor IIIB subunit)
- CCL1 (C-C motif chemokine ligand 1)
- CD226 (CD226 molecule)
- CDC123 (cell division cycle 123)
- CDC37 (cell division cycle 37, HSP90 cochaperone)
- CDK9 (cyclin dependent kinase 9)
- CIAO1 (cytosolic iron-sulfur assembly component 1)
- CNOT3 (CCR4-NOT transcription complex subunit 3)
- COQ4 (coenzyme Q4)
- CWC25 (CWC25 spliceosome associated protein)
- CYLD (CYLD lysine 63 deubiquitinase)
- DKC1 (dyskerin pseudouridine synthase 1)
- DNAJC2 (DnaJ heat shock protein family (Hsp40) member C2)
- DNAJC21 (DnaJ heat shock protein family (Hsp40) member C21)
- EDAR (ectodysplasin A receptor)
- EIF2AK4 (eukaryotic translation initiation factor 2 alpha kinase 4)
- ESR1 (estrogen receptor 1)
- EXOSC7 (exosome component 7)
- EXOSC9 (exosome component 9)
- GAR1 (GAR1 ribonucleoprotein)
- GPT2 (glutamic--pyruvic transaminase 2)
- GRB2 (growth factor receptor bound protein 2)
- GTF2F2 (general transcription factor IIF subunit 2)
- GTPBP4 (GTP binding protein 4)
- HMGB1 (high mobility group box 1)
- HMGB2 (high mobility group box 2)
- ICE2 (interactor of little elongation complex ELL subunit 2)
- KDELR1 (KDEL endoplasmic reticulum protein retention receptor 1)
- LSG1 (large 60S subunit nuclear export GTPase 1)
- LUC7L (LUC7 like)
- MAP3K14 (mitogen-activated protein kinase kinase kinase 14)
- MDM2 (MDM2 proto-oncogene)
- NAA10 (N-alpha-acetyltransferase 10, NatA catalytic subunit)
- NIP7 (nucleolar pre-rRNA processing protein NIP7)
- NOP2 (NOP2 nucleolar protein)
- NSMCE3 (NSE3 component of SMC5/6 complex)
- PDCD11 (programmed cell death 11)
- PIN4 (peptidylprolyl cis/trans isomerase, NIMA-interacting 4)
- PITX2 (paired like homeodomain 2)
- PPAN (peter pan homolog)
- PRPF8 (pre-mRNA processing factor 8)
- PUM3 (pumilio RNA binding family member 3)
- PUS1 (pseudouridine synthase 1)
- PWP2 (PWP2 small subunit processome component)
- RAPGEF3 (Rap guanine nucleotide exchange factor 3)
- RBBP5 (RB binding protein 5, histone lysine methyltransferase complex subunit)
- RPF2 (ribosome production factor 2 homolog)
- RPL18A (ribosomal protein L18a)
- RRP12 (ribosomal RNA processing 12 homolog)
- RRS1 (regulator of ribosome synthesis 1)
- SKIC3 (SKI3 subunit of superkiller complex)
- SLC25A6 (solute carrier family 25 member 6)
- SRFBP1 (serum response factor binding protein 1)
- SRP68 (signal recognition particle 68)
- SUMO1 (small ubiquitin like modifier 1)
- SYS1 (SYS1 golgi trafficking protein)
- TAF1 (TATA-box binding protein associated factor 1)
- TAF13 (TATA-box binding protein associated factor 13)
- TNK2 (tyrosine kinase non receptor 2)
- TRIP4 (thyroid hormone receptor interactor 4)
- TRMT61A (tRNA methyltransferase 61A)
- UBE2G2 (ubiquitin conjugating enzyme E2 G2)
- VCP (valosin containing protein)
- VTA1 (vesicle trafficking 1)

Link: http://www.ncbi.nlm.nih.gov/gene/6157
